microRNA: hsa-miR-136-3p
Species: Homo sapiens
Database: DIANA-TarBase v9

Targets supported by HITS-CLIP (703):
SENP2 SF3B1 BTBD9 ANKIB1 FOXN3 DAXX ENSG00000280148 SDC3 PCDHA3 CELF1 DDR1 RBBP4 RER1 TRPC5 PGAP4 FRY DROSHA QKI COL5A2 CHD2 CDC42BPA POLR3E CALD1 PREX1 ASCC3
GDI1 PDIA3 SLF2 NPEPPS ELMOD2 PTBP3 SON M6PR SEMA6D MEF2D NUBPL CTR9 RHEB ARK2N CHUK ATL1 PCDHA8 EHBP1 TDRD3 AP1S2 TMEM185A DYNC2I1 TENM4 PDE8A DLGAP1
EML5 ATF6B SEC16A HSP90AB1 IPO5 AGPS SUPT4H1 VIRMA AGO4 USP24 CNTN2 PCDHA2 GNB4 PTPRA LOC112694756 PCDHA7 SF3B2 DMXL1 ADI1 BRMS1 BHLHE22 HADHB PI4KB POGLUT1 APLP2
XRN1 MRPL39 CPNE3 MYO10 RAD21 SELENON SRPK2 PAM GPR137C KAT6A UBQLN2 TSLIG3B PCDHA10 TOP2A RIT1 TMEM59L CADPS2 RAB6C COL1A1 SUPT6H TOMM20 VPS25 NRIP1 ATOSA TFIP11
TMEM59 CHD5 LMBRD2 CLCN5 FOCAD RAN HDAC9 CTBP2 PCDH9 DHX15 YWHAH ENSG00000285238 AKAP6 XRCC6 ZSWIM6 PUF60 COL1A2 BBS2 KMT2D ZMAT2 ICE2 PIGW PCDHA1 ATG4A TPT1
PHTF1 ATP1A2 INTS1 POLR1A ATP2B1 AK5 USP9X MAP4K4 BPTF NFIX ZNF148 ARPC4-TTLL3 PLAG1 UGP2 PHKB ASAH1 RFFL NAPEPLD GTF2A1 SUCLA2 PPM1H SEC23B MYLIP CHMP2B HUWE1
HK1 LTV1 CYB5R3 ITSN2 RELA C11orf96 MTR ARHGAP35 TENM2 CDH12 MTMR3 ZFAND3 SUPT16H PAK2 QTMAN HSPG2 GIT1 KPNA5 MXRA7 PARD3B MAGEH1 FOXJ3 MRPS22 SSX2IP CUBN
BBX VPS29 CETN3 GLYR1 FER SCN1A WNK1 HIF1A HIPK3 CREB1 ARMCX3 HSP90AA1 GRIN2B KPNA3 POLE2 PPFIBP1 TBCK MTREX SGSM3 PHLDA1 SCG3 MBTPS1 BEND5 PDCD4 FOXO3
GUCY1A2 SMARCB1 STIM1 PSMD3 STOML1 AHI1 TALDO1 METTL2A NRXN2 PAF1 SET GSPT1 DGCR8 HNRNPH1 ARHGAP23 OXSR1 SREK1 DMD KATNB1 KMT2C IGFBP5 YOD1 BRWD1 GLT8D1 IGF1R
GFPT1 SC5D MID1IP1 RORB SPRYD3 TRAPPC2L AGRN NSMAF VAMP7 PRDM2 FEM1C SNX13 CASTOR2 FNIP1 RHOT1 PSMA4 MEF2C PRKCQ PRRC2B RCOR1 CANX ACACA SEC24B ELFN1 CLIP1
PTEN NCOA6 MTMR4 APPBP2 MYOM2 PTPRF GNPTAB PRRG1 DMXL2 TLE4 NIFK GTF2E1 ARHGAP12 UGDH PFKM MED15 MTDH KPNA4 HTRA1 FJX1 CHCHD1 TAF9B RAD54L2 PTPRZ1 MCF2
MICU2 PTP4A1 DAB2 PTGES3 MAN2A2 MYH10 EIF4EBP2 RERE HSDL2 UHRF2 PDHX EFTUD2 RAP2A BTF3L4 RFX7 TNRC6B ADAM9 FAT1 FAXC PYGB EIF4G1 FLNA MAPRE3 RGMB TPR
C2CD2L ERBIN SMIM10L2B STIP1 AQR THBS1 DGKH PPP1CC PPP4R1 AHCYL2 BRWD3 UCK2 CCNH INHBB ATG3 TTN CSDE1 HBP1 FAM169A TSC22D2 SYNCRIP SURF4 CAPZB ACIN1 GMFB
PSMC5 CMYA5 PCM1 LDLRAD4 AXIN2 DUS4L-BCAP29 ISY1-RAB43 CCDC47 DAPK1 UTY NCS1 CAPZA1 USP9Y EHD3 COPS4 EIF5B KCNQ3 ANO10 GPALPP1 PAXBP1 SHANK3 PRKG1 PDE2A KCNQ5 DLD
AAK1 MATR3 TXNIP DDX42 ALDOA XKR4 CUL3 TTC13 HSP90B1 PNISR SPEN PIR CBL ZNF607 SYNM DCUN1D4 RSBN1L SULT4A1 MYBPC3 ATP9A C8orf44-SGK3 CHD4 ROCK1 GREM1 RPLP1
EMC3 PRRC2C TNPO1 CLINT1 CFAP43 ARMC6 PTPRT DPYD PKNOX2 ADGRV1 TNPO2 DCC UBR5 PDHA1 SMAD1 EFR3A CLEC2B ABCF1 DES PCDHA9 EEFSEC LRRC4B KIF21A ITFG1 RBM33
FBN2 BTBD8 TARDBP NEMF LDB3 ABCB1 BSN PLEKHA6 IFT57 THOC2 PCDHAC1 MCM4 SENP6 H3C4 CPEB1 RCN2 LTAP1 NEGR1 SGK3 NACAD PRKDC ANLN COPS8 ENSG00000284431 DST
SBF2 LRTM2 AMD1 NCOA3 DCAF10 SOBP FOS AADAT TARS1 DOP1A MMP2 PSMD1 BNIP2 EEIG2 HMOX1 SLC38A10 ENSG00000260729 SEC61A1 LRRC47 SPTBN1 CD44 RYR2 LMO3 POLR2B DOK4
VAT1L RIT2 ARPC4 FKBP15 FBXL16 HSPA4 IFT38 UNC80 SDAD1 RAB40B FMN1 ANOS1 SNX27 IPO7 CCAR1 ENSG00000281938 ATXN2L SESTD1 ENY2 TTC7B ENSG00000285245 GAMT CLN5 CELF6 PCDHA12
UBLCP1 UBA2 APMAP SLC24A3 ATRX RBM26 VLDLR PPP3CA ANK2 PCDHAC2 GABRG1 MYL6 NMT2 KCNJ3 POLRMT ENSG00000283208 SKP1 ARHGEF9 IRS4 POLR3A ZFHX3 SYF2 LOC128125822 MAP1B MARCHF6
EIF3J FDFT1 NSF ACBD7 TRIR TOP2B BAG3 RECQL TTC3 C4A TAF5L EAPP BIRC6 ENSG00000272772 NRXN1 PRKAR2B CELSR2 SRSF9 ENOX1 RO60 ZNF106 PLEC ENSG00000285589 IVD BZW2
CDKL2 SBNO1 ACAA2 URI1 CTNND2 TRHDE TVP23A ENSG00000266076 CLASP2 FBXO33 SRSF11 MAP2 TAC1 GAB1 GLS SLTM SNRNP200 ZFYVE16 UTP3 CIC RSF1 STAT4 MDN1 GRAMD1B STAM
MYBPC1 TRANK1 INSIG1 RAB11FIP4 FLNB CNOT1 DR1 ZC3H15 TBC1D7 RELCH PCDHA5 RANBP2 RANBP9 PLCB1 ENSG00000267618 MAP3K4 AP1G1 SLC30A9 PPP4R3A DYNC2H1 ATP2C1 EIF4A2 OTUD5 PDCD10 GBF1
NF1 PELI1 TRIM2 BAZ2B SLC25A5 PDS5B UNC79 ENSG00000285897 FAM184A BTAF1 RLIM PDE6D ANAPC13 CLTC CAPN2 NLK USP34 UBE3C BLTP3A SETX MID1 GLRA2 RPS5 FBXO38 OGDH
GAD1 NUMB THRAP3 VSTM2A EIF3M LRP2 VAMP4 ENSG00000273025 PIK3CB PEX5L RRAGD SUGP2 CFAP97 ATAD2 PCDHA4 KIF5C NUDT9 PCDHA6 PDIA4 SPAG7 WDR83OS ZMYM4 RBM25 SV2A JAG1
TASOR CDK5R1 PCDHA11 AKAP11 CAND1 ZC3H8 RNF20 LRPPRC B3GNT2 RALGDS ISY1 ADD1 GMCL2 ITPR1 PLOD2 NLGN4Y ASAP1 MAP1LC3B2 ATRN GRWD1 HIVEP1 SCD SUPV3L1 DPY19L4 RAPGEF2
ZHX2 LAMC1 G3BP1 SLAIN2 ADAMTS1 PYGL ZNF830 CNDP1 PCDHA13 ZC3H12C PARP2 ZRANB1 ENSG00000282988 NRARP NCBP3 CAMK2A KMT2E DLG4 FCGBP ENSG00000285064 GNA13 TRIM33 HSPA9 ZFAND4 SAFB
SOS1 GABPA NAV1 HERC2 PCDH7 SLC44A2 CTDNEP1 NOTCH2 ENPP4 RABGAP1 MAP4 APBA2 RPTOR TAX1BP1 VCP ARHGDIB CADM2 FH BTBD3 CELSR3 KMT2B KIZ SHISAL1 OAT ACSL6
DCLK1 STT3B ANKRD12
